Cell type: B cells, Prostate
Species: Homo sapiens
Database: singleCellBase
Papers: Genomic analysis of benign prostatic hyperplasia implicates cellular re-landscaping in disease pathogenesis | Identification of a distinct luminal subgroup diagnosing and stratifying early stage prostate cancer by tissue-based single-cell RNA sequencing
Tissue: Prostate

Markers, PMID 31094703 (3):
CD79A, CXCR5, PAX5

Markers, PMID 33032611 (1):
IGKC
